positive regulation of NAD+ ADP-ribosyltransferase activity
Homo sapiens, miEAA, miRPathDB GO Biological process mature

microRNAs (2):
hsa-miR-21-5p, hsa-miR-607
